microRNA set: GO0050718 positive regulation of interleukin 1 beta secretion
Species: Homo sapiens
Database: miEAA, miRWalk GO mature

microRNAs (25):
hsa-miR-193b-3p hsa-miR-1-3p hsa-miR-92a-3p hsa-miR-335-5p hsa-miR-150-5p hsa-miR-16-5p hsa-miR-26b-5p hsa-miR-30a-5p hsa-miR-148b-3p hsa-miR-29b-3p hsa-miR-15a-5p hsa-miR-124-3p hsa-miR-192-5p hsa-mir-186 hsa-miR-186-5p hsa-miR-21-5p hsa-miR-10a-5p hsa-miR-155-5p hsa-miR-9-5p hsa-miR-100-5p hsa-miR-125a-5p hsa-miR-375-3p hsa-miR-15b-5p hsa-miR-409-3p hsa-miR-215-5p
